Disease: thymoma
Species: Saccharomyces cerevisiae S288C
Database: Alliance of Genome Resources disease annotations
Description: A thymus cancer that derives from epithelial cells located in the thymus. The tumor cells in a thymoma look similar to the normal cells of the thymus, grow slowly, and rarely spread beyond the thymus.
Identifier: DOID:3275
Synonyms: thymomas
Parent terms: is a thymus cancer; is a Complex and Mixed Neoplasms
Evidence codes: IEA electronic annotation

Associated genes (1):
- AQY1 (Aqy1p): marker via orthology, IEA based on AQP4 (Hsa)
